Set: cerebral convexity meningioma
Species: Homo sapiens
Database: Harmonizome dataset DISEASES Text-mining Gene-Disease Association Evidence Scores
Set type: disease
Association: gene-disease associations from automated text-mining of biomedical literature
Measurement: association by text-mining

Genes (7):
- MIB1 (MIB E3 ubiquitin protein ligase 1)
- APOLD1 (apolipoprotein L domain containing 1)
- IDH1 (isocitrate dehydrogenase (NADP(+)) 1)
- NF2 (NF2, moesin-ezrin-radixin like (MERLIN) tumor suppressor)
- GFAP (glial fibrillary acidic protein)
- CDH1 (cadherin 1)
- FN1 (fibronectin 1)
